GO term: presynaptic active zone
Species: Gallus gallus
Database: Gene Ontology annotations
Description: A specialized region of the plasma membrane and cell cortex of a presynaptic neuron; encompasses a region of the plasma membrane where synaptic vesicles dock and fuse, and a specialized cortical cytoskeletal matrix.
Identifier: GO:0048786
Synonyms: pre-synaptic active zone; presynaptic specialization
Parent terms: is a cellular anatomical structure; part of presynapse
Child terms with annotated genes: presynaptic active zone membrane (17); presynaptic active zone cytoplasmic component (13)
Aspect: cellular component
Evidence codes: IBA biological aspect of ancestor; IEA electronic annotation; ISS sequence or structural similarity

Genes annotated directly (5):
- FZD3 (frizzled class receptor 3): colocalizes with, IEA
- PCLO (piccolo presynaptic cytomatrix protein): located in, IEA; ISS
- PI4K2A (phosphatidylinositol 4-kinase type 2 alpha): is active in, IEA
- TRAPPC4 (trafficking protein particle complex 4): is active in, IEA
- TRIO (trio Rho guanine nucleotide exchange factor): is active in, IEA

Genes annotated directly: located in, IEA (5):
BSN DAO EGFLAM RAB3A SV2A

Genes annotated directly: is active in, IBA (7):
PNISR, PPFIA1, PPFIBP1, PPFIA4, ARHGAP44, PPFIA2, PPFIBP2

Further genes annotated to more specific terms (27):
- CACNA1D (calcium voltage-gated channel subunit alpha1 D)
- CACNA2D1 (calcium voltage-gated channel auxiliary subunit alpha2delta 1)
- CACNA2D3 (calcium voltage-gated channel auxiliary subunit alpha2delta 3)
- CPLX3 (complexin 3)
- CTBP1 (C-terminal binding protein 1)
- CTBP2 (C-terminal binding protein 2)
- CTNNB1 (catenin beta 1)
- ERC1 (ELKS/RAB6-interacting/CAST family member 1)
- ERC2 (ELKS/RAB6-interacting/CAST family member 2)
- HCN1 (hyperpolarization activated cyclic nucleotide gated potassium channel 1)
- ITGA3 (integrin subunit alpha 3)
- KCTD12B (potassium channel tetramerization domain containing 12B)
- KCTD16 (potassium channel tetramerization domain containing 16)
- KCTD8 (potassium channel tetramerization domain containing 8)
- NECTIN1 (nectin cell adhesion molecule 1)
- NRXN1 (neurexin 1)
- NRXN3 (neurexin 3)
- NTM (neurotrimin)
- OSBPL2 (oxysterol binding protein like 2)
- OTOF (otoferlin)
- RIMBP2 (RIMS binding protein 2)
- RIMS1 (regulating synaptic membrane exocytosis 1)
- RIMS2 (regulating synaptic membrane exocytosis 2)
- RIMS3 (regulating synaptic membrane exocytosis 3)
- RIMS4 (regulating synaptic membrane exocytosis 4)
- STX11 (syntaxin 11)
- STX19 (syntaxin 19)
